# phosphoric ester hydrolase activity

Organism: Candida tropicalis MYA-3404
Source: Gene Ontology annotations
Aspect: molecular function
Evidence codes: IEA electronic annotation

Catalysis of the reaction: RPO-R' + H2O = RPOOH + R'H. This reaction is the hydrolysis of any phosphoric ester bond, any ester formed from orthophosphoric acid, O=P(OH)3.

Genes annotated directly: enables, IEA (5):
CTRG_05775, INP51, FBP1, CTRG_02734, SAC1

Further genes annotated to more specific terms (70):
PHO15, CDC14, PTC2, PLD1, CTRG_03247, PLC1, PDE1, CTRG_02626, CTRG_05447, CTRG_02805, PTC4, CTRG_01743, PTC5, TEP1, CTRG_05610, CTRG_02963, GDE1, SIT4, PTP3, SSU72, CTRG_05671, PDE2, SIW14, CTRG_01237, CTRG_00898,
PTC7, CTRG_04870, TPS2, CTRG_03101, CTRG_05597, MIH1, ISN1, PHO81, CTRG_03237, PPH21, PPG1, CTRG_04313, CTRG_03230, CPP1, PPZ1, PLC2, PHO114, PHO8, CTRG_00902, AFL1, CTRG_00820, CTRG_02673, LTP1, CTRG_00797, CTRG_01770,
OCA1, TPD3, CET1, CTRG_00821, SER2, CTRG_00666, PPT1, PTC6, PTP1, PTC1, CTRG_05289, PPS1, CTRG_00890, CTRG_04637, CTRG_01371, CTRG_04695, CTRG_05126, CTRG_01277, CTRG_06220, YVH1

Identifier: GO:0042578
Parent terms: is a hydrolase activity, acting on ester bonds
Child terms with annotated genes: phosphoric diester hydrolase activity (13); phosphatase activity (60)
